Organism: Homo sapiens
Source: Enrichr library Enrichr Users Contributed Lists 2020
Set type: gene lists contributed by users
Resource: https://maayanlab.cloud/Enrichr

Genes (49):
NID2, COL5A1, COL7A1, VCAN, COL5A3, SERPINE1, FBN1, ADAM12, COL16A1, VCAM1, MATN3, LOXL1, LAMC2, COL1A1, COL4A2, MFAP5, ITGA2, LUM, FGF2, COL6A2, COL4A1, ITGA5, LOX, TNC, FN1,
FBLN5, FBN2, LAMA2, COL3A1, COL1A2, COMP, COL8A2, COL5A2, ITGB5, THBS1, CD44, SPP1, ITGAV, COL6A3, SPARC, ITGB1, DCN, LAMA3, BGN, ITGB3, COL11A1, ELN, LAMC1, LAMA1

Gene list: extracellular matrix organization in marginal zone involved in cerebral cortex radial glia guided migration
